microRNA set: CCDC132
Species: Homo sapiens
Database: miEAA, NPInter precursor

microRNAs (3):
hsa-mir-32, hsa-mir-448, hsa-mir-137
